GO term: response to cAMP
Species: Sus scrofa
Database: Gene Ontology annotations
Description: Any process that results in a change in state or activity of a cell or an organism (in terms of movement, secretion, enzyme production, gene expression, etc.) as a result of a cAMP (cyclic AMP, adenosine 3',5'-cyclophosphate) stimulus.
Identifier: GO:0051591
Synonyms: response to 3',5' cAMP; response to 3',5'-cAMP; response to adenosine 3',5'-cyclophosphate; response to cyclic AMP
Parent terms: is a response to purine-containing compound; is a response to organophosphorus; is a response to oxygen-containing compound
Child terms with annotated genes: cellular response to cAMP (23)
Aspect: biological process
Evidence codes: IEA electronic annotation; ISS sequence or structural similarity

Genes annotated directly (2):
- DUOX1 (dual oxidase 1): involved in, IEA; ISS
- DUOX2 (dual oxidase 2): involved in, ISS

Genes annotated directly: involved in, IEA (5):
CITED1, DGKQ, NDUFS4, PER1, VGF

Further genes annotated to more specific terms (23):
- AHR (aryl hydrocarbon receptor)
- AKAP6 (A-kinase anchoring protein 6)
- AKAP9 (A-kinase anchoring protein 9)
- AQP1 (aquaporin 1)
- AQP8 (aquaporin 8)
- CFTR (CF transmembrane conductance regulator)
- CRHBP (corticotropin releasing hormone binding protein)
- CRTC1 (CREB regulated transcription coactivator 1)
- CRTC2 (CREB regulated transcription coactivator 2)
- CRTC3 (CREB regulated transcription coactivator 3)
- DMTN (dematin actin binding protein)
- HCN1 (hyperpolarization activated cyclic nucleotide gated potassium channel 1)
- HCN2 (hyperpolarization activated cyclic nucleotide gated potassium and sodium channel 2)
- HCN3 (hyperpolarization activated cyclic nucleotide gated potassium channel 3)
- HCN4 (hyperpolarization activated cyclic nucleotide gated potassium channel 4)
- ITPR2 (inositol 1,4,5-trisphosphate receptor type 2)
- KCNE1 (potassium voltage-gated channel subfamily E regulatory subunit 1)
- KCNQ1 (potassium voltage-gated channel subfamily Q member 1)
- RAP1A (RAP1A, member of RAS oncogene family)
- RAPGEF2 (Rap guanine nucleotide exchange factor 2)
- RAPGEF3 (Rap guanine nucleotide exchange factor 3)
- SLC26A3 (solute carrier family 26 member 3)
- WT1 (WT1 transcription factor)
